# CD56+_NKCells

Organism: Homo sapiens
Source: Harmonizome dataset BioGPS Human Cell Type and Tissue Gene Expression Profiles
Set type: cell type or tissue
Association: gene-cell type or tissue associations by differential expression of gene across cell types and tissues
Measurement: gene expression by microarray

High expression (1637):
C19orf12, PTPN18, LPCAT1, TAP2, IL18RAP, SHANK1, ABI3, KLHDC4, SPATA13, RASA3, SH2D1B, CD247, LYPD2, STARD3NL, NCR3, NCR1, TMEM185A, GPR65, KIFC3, CHST12, TAPBPL, ZNF595, RAB29, CD244, LAIR2,
RAB22A, KLRB1, CST7, CERS5, IKBKG, PREX1, KIR2DS5, KIR2DS2, PRF1, KIR3DL1, KIR3DL3, GNG2, RORA, PLEKHA8P1, GSAP, PTGDR, PRR5L, CEP78, GNPTAB, TRDV3, PIK3R5, KIR2DS4, KIR2DS3, KIR2DS1, BIN2,
PTPN4, IFNG, AXIN1, EXOC2, SPRING1, RTP4, NMUR1, NCK1, PBDC1, XPA, ZAP70, KIR3DS1, RASSF1, RASSF5, IL2RB, COLQ, GPR108, CX3CR1, SIGLEC17P, PARP10, PTGER2, NKG7, TRPV2, LIM2, MYOM2,
SNX6, XCL1, CD300A, MATK, OSBPL5, ERMP1, CCL4, UNC13D, KLRD1, CD160, ADRB2, HAVCR2, GNLY, USP28, KLRC3, CD7, S100PBP, TBX21, GMEB1, IL12RB2, TENT4B, TRIM68, AGK, PIK3CG, ARHGAP9,
MEX3C, UBLCP1, SCYL2, S1PR5, PRKCH, GPATCH8, PLEKHA1, GZMA, GZMM, GZMH, RUNX3, KLRF1, NUB1, UTS2, SETX, FASLG, CCDC88C, RAB37, TBC1D31, TRNAU1AP, KIR2DL3, KIR2DL4, VPS16, PARP4, RBM8A,
PSMB10, CTSO, MYO1G, DNAJC1, DHX38, PTGER4, TIPRL, GALC, STX4, VPS26B, HACL1, RRN3, MED27, INPP5D, ZNF137P, SPON2, B3GALT4, PTPN22, TBCC, PTPN12, PPM1M, CENPC, ADGRE5, MYBL1, ARHGEF3,
CDK9, ABHD17A, CTSW, POLR3GL, DIAPH1, SYTL3, FCRL6, ADGRG1, GPN1, ARL4C, FBXO33, MAPK7, PLCL2, SIPA1, ATP10A, PITPNC1, CAPN15, MAPK1, RIC8A, CD96, DENND1B, SERTAD3, ITGB7, GATAD2A, UBE3B,
STIM2, ZNF654, APOBEC3C, USP47, HEATR6, GBP5, SUN2, ZFP90, OSTF1, CD2BP2, DERL1, RGP1, CDKAL1, JAK1, MXD4, ZC3H3, IQGAP1, CCND3, FBXW2, SUSD1, ID2, TAOK2, MIER1, TMEM71, H1-3,
BATF, ZNF134, ZNF317, SOS2, ZC3H11A, USP4, EXOC3, SMAD2, EFHD2, SYTL1, SASH3, RAP1B, CBLB, POLR2G, ISG20L2, ITGAL, STK26, TASOR, ARHGAP30, LYPLA2, RECQL, IL27RA, SBF1, CSNK1G2, ADCY7,
INTS15, TRIP4, BICRAL, APMAP, DUSP2, CCDC12, ATMIN, UBE2Q1, TOR1A, ILKAP, RNF113A, AKNA, ZNF783, PLAAT4, ANKRD13A, TBK1, GSDMD, SETD3, PPP2R5E, PTPN2, STX6, STK4, RNF139, DNAJC24, ITGB2,
NHERF1, DTNBP1, COMMD7, BAG5, ZNF32, GALNT1, MAP3K8, THEM4, ZNF34, TRAPPC10, ALG6, RAC2, ADAM8, GSPT2, SIGLEC7, NCOA6, PPP2R5C, TATDN2, KDM5A, THAP12, WDFY1, FYN, H4C5, MICB, FCRL3,
TTC13, SEMA4F, FHIP1B, GALNT10, PPP1R18, LITAF, CACNA2D2, TPST2, SYTL2, OR7E19P, XAF1, XRN1, MRPL10, ZNF276, C11orf21, SRBD1, LNPEP, VMO1, RIN3, SH2D1A, PLAC8, ZNF510, C8G, NAALADL1, SMAD7,
CLIC3, SLA2, PCIF1, PARN, IL18R1, SDF2, NME8, FBXL8, ARAP2, REXO4, PTGDR2, CXorf38, GZMB, PRR5, GSR, DOK2, MGAT4A, STAT4, ABT1, ZNHIT6, CHST11, TIGIT, NCKAP1L, PRR7, C1orf174,
TRIM21, TRMT61B, ZNF394, USP8, PXN, RIPK3, MCMBP, PRPF18, PPP2R5A, N4BP1, TOR2A, SLC10A3, EHD1, ARRDC3, CBFB, TMEM43, GIT2, RAB11FIP4, LYAR, SH3BP1, KLF13, SIRT7, MCM9, IFNAR2, SMG8,
PRKX, RGS3, KRABD4, ARID3B, DDX28, BLOC1S4, RHOF, ICE2, PYHIN1, STIM1, KPNA4, TAF4, CHST2, VTA1, SLC35B3, DEDD2, GATA3, PCGF1, BANP, HP1BP3, ITPRIP, APOBR, CCDC93, PYROXD2, IQGAP2,
APOBEC3G, MPHOSPH10, PARP12, KLF2, USP16, GTF3C1, SGPP1, ZBED4, SNRNP27, PTPRC, CCDC69, ADAM10, DDX46, IL2RG, HSH2D, PWP2, MAD1L1, NMT1, SIGLEC10, ATXN7L3B, TGFB1, TRAF6, CCL5, BMAL1, UPF2,
NCOA1, RCHY1, WAC, CDIN1, AP3D1, IFI16, SAXO6, KLRC4, BACC1, RBM15, ZNF143, RAB9A, KLHL20, FAM53B, TTC38, TXK, TSNAX, CRBN, PTBP3, REST, SAP18, TLNRD1, WIPF1, CHCHD7, NAA40,
DBNL, PLEKHF1, UTP23, DPF2, SPOUT1, OSBPL2, FAM32A, SNRNP35, KIR2DL1, ZNF281, DNAJB14, NUDT22, SPSB3, ZC3H13, TRIM52, ACTR3, HLA-F, ELMO2, AKAP17A, SLC61A1, TES, TAOK3, RABGAP1L, MYO1F, CYTH1,
ZNF688, MED1, ZNF16, ABCC10, GCNT1, PLEKHG3, PHF20, TRIM14, RAB35, MFNG, MRPS14, CSNK1D, RBM22, SLC15A4, ARID5A, UBE2I, GOLGA7, SYNRG, ITPA, TGFBR1, GIMAP1, NFATC3, KRCC1, SMAP1, TGFBR3,
SSTR5, SLTM, PPP3CC, MUS81, CHFR, AAGAB, THUMPD1, GBP2, TRAPPC9, DNAJC8, DYRK2, WTAP, LAMP1, LASP1, SSH1, C9orf78, TSPAN32, ACTR2, PLEKHA3, ERCC5, CDK3, SP100, PHF21A, SSBP4, UBE2R2,
NCOR1, TARP, BTN3A3, MAT2B, H3-3B, SEMA4D, STK10, TIMM22, FAM78A, ENPP4, ADD1, GCH1, GNAI3, IFFO1, RPS6KB1, BAHD1, PDSS2, DHRS7, SHFL, ITGAM, CYB561D2, PPP1CA, RIPK1, COPS7B, LOC93622,
AOAH, BORCS6, ATG12, GIMAP6, TBC1D10C, PLEK, BTN3A1, CHURC1, RABGGTA, GPATCH1, OXSR1, RBL2, SH3KBP1, ETS1, PRMT2, SERPINB9, LAIR1, STK38, KLHL36, PYROXD1, RASGRP1, CXCR1, ARHGAP27, PCED1B, TPK1,
TRAF3IP3, GPR171, FCGR3B, ST8SIA4, GIMAP2, OSBPL3, TNFSF14, TBX19, LOC100286895, KLRK1, BTN3A2, ZBTB14, C1orf162, TOX, SH2D2A, LINS1, OSGEPL1, LRRC25, ZNF559, ATM, CTDSPL2, MKRN2, ZC3HAV1, SLC25A20, ABRAXAS2,
MESD, GPR18, DENND2D, CERK, PPP1R12A, GIN1, CYTIP, ZNF37BP, RELA, ZMAT2, MKS1, NME6, ITK, RAP2B, PIP4P1, MKLN1, SNX11, CMKLR1, KPNA3, SSU72, SLAMF8, RFNG, SNTB2, MAN1B1, RAD9A,
VPS37B, TMC6, ZBTB35, RASSF4, HIRA, YTHDF1, ING3, WDR37, JMJD7, ELF4, C8orf76, SMC5, SCAF8, GIMAP7, STX8, INPP4A, HLA-E, SLC25A36, ARHGEF1, IP6K2, ICE1, ZNF266, EIF4EBP2, ZBTB38, DENR,
FASTKD5, LMF2, ARL6IP5, BBS4, ARPC4, VPS41, RPS6KA1, SH2D3C, GMIP, ERCC3, LLGL2, GZMK, DCAF17, GPKOW, PTPN23, CTBP2, ANKRD49, TRAPPC2, NLRC5, CCNDBP1, DENND3, EFCAB14, KDM8, ANKRA2, PTP4A2,
MAF, TCIRG1, NR3C1, PDPK1, PSTPIP1, ICAM2, ARIH2, ATAD2B, ARPC5L, INTS5, PLCH2, NSUN3, GPBP1, EML3, ZCCHC17, CD226, PIK3C3, MBNL1, IL16, INPP5K, EHMT1, MADD, JADE2, CDKN2AIP, CFLAR,
CSK, KAT6B, RNF125, SLC9A8, WAS, TSEN15, ZKSCAN5, TMEM223, HLA-B, UPF3B, LIX1L, PAPOLG, JOSD1, GIMAP4, TNFRSF1B, DDX23, BCLAF1, DNAJC3, MTSS1, AKAP13, TDG, PARP9, PIGT, SLC35A4, ARHGAP45,
TERF1, SMURF2, VPS26C, AGTPBP1, RNF115, MSN, HPS3, RAB27A, GRK5, DAXX, LTN1, PCYT1A, SLC38A1, LCP1, PEX26, ESYT1, TUT7, GJA9, SUMF1, SAP30L, RPA2, NDUFA12, WBP1L, EIF2B1, PPP1R8,
PCSK5, DDX27, ARFGEF1, AGO1, LOC374443, ZSCAN16, SNRK, LRCH3, CXXC1, CLEC16A, ITGB1BP1, DDX5, PAXX, SCAF11, HAUS3, C14orf119, MYD88, BAK1, AP3M1, RIOK1, SNIP1, LGALS9, ANTKMT, PEX2, TTC17,
RESF1, MAP3K3, PTPN9, EXTL3, FGD3, ANXA6, TOX4, RP9, LAX1, TLE1, CASP8, C6orf47, SKAP1, TADA3, CAP1, MIEN1, PTPN1, MGRN1, DGUOK, WWP2, ARL5A, BRD2, SUSD6, DNAJC21, DNASE1L1,
LSP1, TEX264, APOL6, ZC3H8, HCP5, PPP6R1, DCAF5, ITGAX, ZNF22, TTC39C, RALGAPB, SFT2D2, METTL18, DENND1C, NLRC3, IL10RA, ARAP1, LCP2, WDR1, RAB8B, NFAT5, CASP10, VAMP5, AREG, ARHGAP25,
NADSYN1, SP140L, ZNRD2, IFI35, ABCB1, TP53I13, SIGIRR, KLRG1, DHX8, DFFB, HCAR3, HMOX1, SLC27A3, DDX10, ARRB1, NLRP1, NCBP3, GFI1, HINFP, GIMAP5, LILRB2, CD300C, DHX58, ADGRE2, TRD,
ZBTB5, TLR1, ZBTB25, LDB1, IGFLR1, IGHMBP2, CALHM2, DOCK10, RCBTB2, S1PR4, CKLF, ZNF45, KMT5B, SH3BP2, H3-4, ZNF148, WRAP53, ACSS1, SLC12A9, OCEL1, HMGN4, SLC35C1, DTX3L, SEPTIN1, TYROBP,
ING1, NEDD9, ABCF1, LIPT1, BAX, TESK2, TTC31, STIMATE, TPP2, PLCB2, DERL2, STK17A, NFATC1, KLF3, ERAP2, TRIM33, TMEM259, POGLUT1, CASP1, UCHL5, MEAF6, SH3BP5, PIK3IP1, MED15, XRN2,
ZKSCAN7, SCYL3, SELPLG, CYTH4, ARF6, SCAMP2, AREL1, PHF5A, NRBF2, ATF7IP, CCND2, IGF2R, BFAR, RRP36, RNF126, PIGY, JMJD6, SYK, CD69, SUGP1, IVNS1ABP, HACD4, EAPP, RELCH, DNM2,
COQ10B, YY1, BIRC2, SDF4, ANKMY2, INPPL1, MLKL, GATAD1, ANXA11, MARCHF7, RIGI, LEPROTL1, GLG1, PLPBP, PPIG, TRAPPC6A, ABHD17B, CDKN1C, NGDN, NUDT16L1, CNOT2, TTC14, STK11, NFKBIB, ADGRE3,
WAPL, ZBTB1, BCL7C, CRTAM, ZNF184, CXCR2, UTF1, TNFAIP3, LRRC14, ARL2BP, MARK2, MPI, CRIPT, SCRN2, ACSL5, AP1M1, SF3B1, FLI1, MOB4, COG7, FAM89B, KRT37, BATF3, TNFAIP8, SLC25A38,
LYST, SMARCAL1, PHF11, BIN3, NXT2, INTS6, TLE5, LDLRAP1, ATF1, RETREG3, CXXC5, PIM1, TBC1D15, ACAP2, OFD1, PRKAG1, MCTP2, ZNF263, RASGRP2, RCSD1, SAMHD1, STARD3, RHBDF2, FTSJ1, FRG1,
PVRIG, PDS5B, STAG2, LYPLA2P1, SOS1, MYLIP, ARPC2, PRKCQ, TOR4A, RRN3P1, CHKB, RAP2C, NACA, MAPK14, NIPBL, DYRK1A, MORC3, TFIP11, GRK6, EFL1, AVPR1A, PTPRCAP, DHX36, LOC100129361, CTR9,
RNF20, WDR26, MIF4GD, HEATR3, JARID2, ARHGAP15, VPS4B, LST1, OASL, HCLS1, RHOT2, SYNE2, ZNF335, CORO1A, PWP1, NXF1, LILRA1, CARD11, ACTR10, GNGT2, ARL14EP, MGAT2, SLC16A7, CWC27, ANKRD12,
TUBGCP2, ATG5, RMND5A, CD2, TMEM109, E4F1, ALKBH3, MOB1A, SPCS3, CHMP4A, TMA7, FAM107B, COL13A1, KLHL28, PPID, AFG2B, TCF25, LPGAT1, PIP4K2A, RPF1, ADD3, ARHGEF6, USP25, VAV3, TRBC1,
MAGOH, THEMIS2, ADGRE1, MANBA, TGFBRAP1, MAD2L1BP, ZNF683, SFI1, LY6G5C, SIDT1, RETN, HK3, AGO4, CD8A, PORCN, LCK, GPATCH3, SLC16A6, RIPOR2, FGL2, TYW2, TRANK1, TNFRSF17, HCFC2, STX11,
BCL11B, MAP3K14, CDIP1, MPEG1, PTPRE, LILRB1, MRPS30, PPCDC, TBCE, TBC1D19, UVRAG, PTPN6, AKT1, IKZF1, LILRA5, VSIR, SDF2L1, GVINP1, CTC1, AMDHD2, SH2B3, IRF1, PGGHG, RABIF, AIMP1,
DDX19A, STRADA, CALCOCO2, KCTD5, RAB8A, SAFB, SART3, TOR1B, ARHGAP26, GNS, TIA1, RHOG, HSPA6, FCER1G, MIDN, CDV3, LRIF1, MRPS31, PDS5A, TMEM126A, SPECC1L, AGPAT4, SLC25A17, WDR55, PSMB8,
CHMP1A, ENGASE, TIPARP, CLEC2B, ZCCHC2, PIK3CA, RHOC, BZW1, KDM4C, PSTPIP2, AIF1, MOCS3, SART1, ZNF211, ESF1, CLIC1, MPHOSPH8, EML2, WDR70, MED17, BUB3, MRPL1, DCUN1D1, ZFYVE27, AKR1C3,
STK17B, ITSN2, CHPF2, HIPK3, MAGT1, PSMB9, SLC25A40, FNBP1, RUBCN, TMEM134, UCKL1, ARMC8, PDGFD, RAB14, COMMD10, CIAO1, MICALL1, BRF2, WASHC5, SLC52A2, RAB4B, KRAS, SRGN, COX20, UBE2Q2,
ARHGAP4, ATF6, NVL, ARPC5, FBXL15, NFKBIZ, SMC3, NRBP1, FHL3, G6PD, MAPRE1, ERBB2, NOA1, NFATC2IP, TSPAN14, TAB1, PFDN1, SRP19, YKT6, NHEJ1, ZNF207, RGS19, UBA7, SP110, FUNDC2,
CDK2AP2, FYB1, TICAM1, CDC42EP3, PGPEP1, TMEM50A, NRAS, ARID4B, CAST, TXNDC9, CSNK1G3, CD38, ZDHHC18, UBP1, ZHX2, DNTTIP2, GMFG, CUL4A, CHAF1B, COPZ1, CMC4, STAT2, CNNM3, ACAP1, DDX3Y,
RBMS1, TAP1, PREP, ZNF271P, VAMP7, IGBP1, ZFYVE1, CCSER2, KANSL2, SYF2, ASB6, GTPBP8, M6PR, BTG1, PLSCR3, NOL8, POLR1E, CRTC3, ADSS2, ALKBH5, GBP1, MTDH, B3GAT3, REL, PRKD2,
OTULINL, MALT1, FKBP11, POP4, ATRX, VCF1, LYN, HECA, RFTN1, MAP3K2, FCRL1, CMTM3, RPS6KA3, SPTLC2, PRRC2C, PLGRKT, PTDSS1, DR1, WDR11, MOGS, FGR, UFC1, PAF1, DNAJB6, HCK,
NFIL3, ZNF429, ERN1, WDR48, BLTP2, ICAM3, TAGAP, LILRA6, NMRAL1, TMEM127, IGSF6, C2orf42, FRAT2, VILL, C5AR1, TBXAS1, ZNF264, UTRN, ECHDC1, TKTL1, ADA, LILRA2, TLR2, FCMR, TNFRSF8,
OMA1, TM6SF1, THOC6, FPGS, ZNF432, MLC1, HEXIM1, ST3GAL1, GNL2, PMAIP1, SKIC2, SH3BGRL3, TMEM164, CLASP1, HLA-C, IL7R, MED8, PCNT, IKBKB, ZMYM1, CWF19L1, SAP130, TSC22D3, TRAPPC8, PCGF5,
XPC, IL32, HDDC3, LIMD2, KRR1, PRP4K, CDC42, HTT, CORO7, COX15, IL21R, BCL2A1, TXNIP, NECAP2, NBN, AKAP10, RAB38, CASP4, HIPK1, CCDC59, TFCP2, FLOT2, LSM14A, ZMYND11, HEMK1,
LRRC3, CLEC7A, CEP72, CREB3L4, VAV1, PSMD13, PPM1D, BID, MLYCD, BBS9, DKFZP586I1420, HEXA, CCDC88B, ATP6V0A2, RPS14, C19orf73, SLC24A1, BECN1, RMC1, SKAP2, FBXL6, GOLT1B, CTSC, RAMAC, PANK2,
CDC25B, ACAD8, ELF1, PDCD10, TINF2, UBXN4, GID8, HARS2, PIGC, PSD4, TRAF5, ALDH16A1, AP4B1, ITGA4, APOBEC3A, CDC34, THUMPD2, PPWD1, ZNF430, FHIP2B, IRF3, C19orf25, TAX1BP1, PUM2, ZNF136,
RAP1GAP2, SGPL1, CLP1, DIDO1, REX1BD, OAS2, MAP3K7, ZNF500, TPRG1L, SMARCD2, PARP8, TAF5, TDP2, CTDP1, ACAD9, MED9, POLE4, GRAP2, RFC1, TMEM126B, ARRDC2, FNTA, MIEF1, NBEAL2, SACM1L,
SLFN12, NAA35, EIF2B5, PRPS1, CYBA, TSHZ1, EVI2B, TOR1AIP1, FERMT3, SON, MSL2, EDC4, CCDC22, MYL12A, NDE1, RALGDS, PCMTD2, MTMR1, ATG4B, EMG1, POLD3, CEP83, RNF6, SYNE1, BICD2,
MAN2B2, LPIN2, CNOT8, ATG14, ZZZ3, GTF2E2, DNASE2, ARID3A, MAML1, LRBA, USP20, MEN1, NIPA2, CRIP1, EIF3G, BTN2A1, MAFB, ZNF468, CNPPD1, LGR6, RNF44, ADA2, ST6GAL1, RAD17, SECTM1,
CDC37L1, RSRP1, NMT2, LILRA3, PLXDC1, BAZ1A, CTDSP1, MTG1, CPQ, DNAJC17, TLE6, C2CD3, HELZ, CELF2, TREX1, CD48, MSL1, RAD50, PSMD7, UNC50, VPS13C, PMS2P5, PIK3CD, KCTD7, HENMT1,
WDR83OS, BPTF, PYCARD, NAGA, GLIPR1, OAS1, CYBB, CD3E, CD3G, TRAM2, NCF2, DPEP2, C21orf91, YPEL1, FMNL1, INTS8, VASP, WDR46, SPI1, TRIB2, MFHAS1, COG3, PIBF1, TNFRSF14, CRLF3,
ZBTB43, AATF, PKN1, SEC24C, SF1, FRAT1, GTF2H4, PILRA, NEU2, SUPT4H1, CREBZF, MNAT1, HTRA2, EXOC5, OSGEP, TIPE2, CTSS, JADE1, CMTM6, TBC1D5, FAM117A, KLF11, RC3H2, MNDA, TFAM,
HNRNPDL, TRIM22, LY6E, CTCF, TRIM8, RASSF7, PRR14, ZBED5, ZNF84, BABAM1, MARCHF8, LEMD2, DCAF13, ZDHHC21, TRADD, NMI, PLCG2, PIAS1, POP5, OSM, ASPSCR1, ATG7, ATR, UBXN1, URI1,
CD58, ESYT2, ARRB2, SLC35D2, SLA, VOPP1, CMTR1, TRIM38, POLR2B, SNRPD3, TTC1, COG5, DEF6, ADPRS, ANKHD1, NAA38, CDKN2D, MAN1A1, EPSTI1, KLHL18, GMCL1, PSEN2, CA5BP1, YPEL3, ACAA2,
ALOX5AP, CRKL, CCNL1, ACOT9, SARNP, HPF1, CEMIP2, CARD9, MGMT, GNAI2, HLA-A, ABI1, HOPX, RSBN1L, CLK2, VPS26A, PCF11, KLF6, EMP3, DENND4B, NUP133, OR3A3, SRSF5, KDM3A, TRA2B,
MALAT1, SPAST, PAG1, HNRNPF, CSF1R, ARB2A, BRD1, LBH, VPS45, CHSY1, UBXN7, UCP2
